Pertussis
Mus musculus, miEAA, KEGG mature

microRNAs (140):
mmu-let-7e-5p, mmu-let-7i-5p, mmu-miR-106a-5p, mmu-miR-106b-5p, mmu-miR-1187, mmu-miR-1192, mmu-miR-1198-5p, mmu-miR-122-5p, mmu-miR-124-3p, mmu-miR-125a-5p, mmu-miR-125b-5p, mmu-miR-128-3p, mmu-miR-129-1-3p, mmu-miR-129-2-3p, mmu-miR-129-5p, mmu-miR-130a-3p, mmu-miR-130b-3p, mmu-miR-133a-3p, mmu-miR-136-5p, mmu-miR-138-5p, mmu-miR-141-3p, mmu-miR-142a-3p, mmu-miR-143-3p, mmu-miR-144-3p, mmu-miR-146a-3p,
mmu-miR-146a-5p, mmu-miR-146b-5p, mmu-miR-149-5p, mmu-miR-150-5p, mmu-miR-155-5p, mmu-miR-15a-5p, mmu-miR-16-5p, mmu-miR-17-5p, mmu-miR-181a-5p, mmu-miR-181b-5p, mmu-miR-182-5p, mmu-miR-1896, mmu-miR-1955-3p, mmu-miR-19a-3p, mmu-miR-19b-3p, mmu-miR-1a-3p, mmu-miR-1b-5p, mmu-miR-200b-3p, mmu-miR-200c-3p, mmu-miR-203-3p, mmu-miR-207, mmu-miR-20a-5p, mmu-miR-20b-5p, mmu-miR-22-3p, mmu-miR-223-3p,
mmu-miR-23a-5p, mmu-miR-26a-5p, mmu-miR-27a-3p, mmu-miR-291b-3p, mmu-miR-296-3p, mmu-miR-297a-5p, mmu-miR-297b-3p, mmu-miR-298-5p, mmu-miR-301a-3p, mmu-miR-3064-5p, mmu-miR-3085-3p, mmu-miR-3087-3p, mmu-miR-3097-3p, mmu-miR-3097-5p, mmu-miR-30e-5p, mmu-miR-31-5p, mmu-miR-324-3p, mmu-miR-329-3p, mmu-miR-335-3p, mmu-miR-340-5p, mmu-miR-342-3p, mmu-miR-343, mmu-miR-344d-3p, mmu-miR-344e-3p, mmu-miR-3470a,
mmu-miR-3473c, mmu-miR-3473d, mmu-miR-34b-5p, mmu-miR-351-5p, mmu-miR-3572-3p, mmu-miR-362-3p, mmu-miR-362-5p, mmu-miR-367-3p, mmu-miR-377-3p, mmu-miR-378a-3p, mmu-miR-381-3p, mmu-miR-410-3p, mmu-miR-410-5p, mmu-miR-425-5p, mmu-miR-433-3p, mmu-miR-450b-5p, mmu-miR-451a, mmu-miR-465a-5p, mmu-miR-465b-5p, mmu-miR-465c-5p, mmu-miR-466a-3p, mmu-miR-466a-5p, mmu-miR-466b-3p, mmu-miR-466c-3p, mmu-miR-466d-3p,
mmu-miR-466d-5p, mmu-miR-466e-3p, mmu-miR-466e-5p, mmu-miR-466f-3p, mmu-miR-466g, mmu-miR-466i-3p, mmu-miR-466i-5p, mmu-miR-466k, mmu-miR-466l-3p, mmu-miR-466l-5p, mmu-miR-466m-3p, mmu-miR-466n-3p, mmu-miR-466o-3p, mmu-miR-466p-3p, mmu-miR-466p-5p, mmu-miR-467f, mmu-miR-467g, mmu-miR-489-3p, mmu-miR-495-3p, mmu-miR-503-5p, mmu-miR-509-5p, mmu-miR-511-3p, mmu-miR-5135, mmu-miR-539-3p, mmu-miR-541-5p,
mmu-miR-544-5p, mmu-miR-669f-3p, mmu-miR-669m-3p, mmu-miR-674-5p, mmu-miR-706, mmu-miR-709, mmu-miR-717, mmu-miR-758-3p, mmu-miR-759, mmu-miR-7a-5p, mmu-miR-7b-5p, mmu-miR-871-5p, mmu-miR-877-5p, mmu-miR-9-5p, mmu-miR-98-5p
